# DS-7423

Organism: Homo sapiens
Source: DGIdb

Targets (11):
- PIK3R5 (phosphoinositide-3-kinase regulatory subunit 5): inhibitor; ChEMBL
- TP53 (tumor protein p53): JAX-CKB
- PIK3R3 (phosphoinositide-3-kinase regulatory subunit 3): inhibitor; ChEMBL
- PIK3CG (phosphatidylinositol-4,5-bisphosphate 3-kinase catalytic subunit gamma): inhibitor; ChEMBL, GuideToPharmacology, TTD
- PIK3R2 (phosphoinositide-3-kinase regulatory subunit 2): inhibitor; ChEMBL
- PTEN (phosphatase and tensin homolog): ClearityFoundationBiomarkers
- MTOR (mechanistic target of rapamycin kinase): inhibitor; ChEMBL, GuideToPharmacology, TTD
- PIK3CB (phosphatidylinositol-4,5-bisphosphate 3-kinase catalytic subunit beta): inhibitor; ChEMBL, GuideToPharmacology
- PIK3CA (phosphatidylinositol-4,5-bisphosphate 3-kinase catalytic subunit alpha): inhibitor; ChEMBL, ClearityFoundationBiomarkers, GuideToPharmacology, JAX-CKB
- PIK3CD (phosphatidylinositol-4,5-bisphosphate 3-kinase catalytic subunit delta): inhibitor; ChEMBL, GuideToPharmacology
- PIK3R1 (phosphoinositide-3-kinase regulatory subunit 1): inhibitor; ChEMBL, ClearityFoundationBiomarkers
